# toll-like receptor TLR1:TLR2 signaling pathway

Organism: Rattus norvegicus
Source: Gene Ontology annotations
Aspect: biological process
Evidence codes: IEA electronic annotation; ISO sequence orthology

The series of molecular signals initiated by a ligand binding of a heterodimeric TLR1:TLR2 complex, followed by transmission of the signal by the activated receptor, and ending with the regulation of a downstream cellular process, e.g. transcription.

Genes annotated directly (4):
- Tlr2 (toll-like receptor 2): involved in, ISO
- Tlr1 (toll-like receptor 1): involved in, IEA; ISO
- Tirap (TIR domain containing adaptor protein): involved in, ISO
- Scimp (SLP adaptor and CSK interacting membrane protein): involved in, ISO

Identifier: GO:0038123
Synonyms: TLR2:TLR1 signaling pathway; toll-like receptor TLR1:TLR2 signalling pathway
Parent terms: is a toll-like receptor signaling pathway
